Organism: Homo sapiens
Source: Harmonizome dataset PFOCR Pathway Figure Associations 2024
Set type: pathway
Association: protein-pathway associations extracted from figures in published literature
Measurement: association by literature curation

Genes (15):
- CYLD (CYLD lysine 63 deubiquitinase)
- TRAF6 (TNF receptor associated factor 6)
- IRAK4 (interleukin 1 receptor associated kinase 4)
- RELA (RELA proto-oncogene, NF-kB subunit)
- BCL10 (BCL10 immune signaling adaptor)
- LTBR (lymphotoxin beta receptor)
- CD40 (CD40 molecule)
- TAB1 (TGF-beta activated kinase 1 (MAP3K7) binding protein 1)
- IRAK1 (interleukin 1 receptor associated kinase 1)
- TRAF3 (TNF receptor associated factor 3)
- RELB (RELB proto-oncogene, NF-kB subunit)
- PDLIM2 (PDZ and LIM domain 2)
- BCR (BCR activator of RhoGEF and GTPase)
- TRAF2 (TNF receptor associated factor 2)
- TAB2 (TGF-beta activated kinase 1 (MAP3K7) binding protein 2)

Gene set: PMC3180046__F2
NFKB signaling pathways (Pathway Figure Optical Character Recognition, )
Study: PMC3180046
Link: https://pfocr.wikipathways.org/figures/PMC3180046__F2.html
